# nephrolithiasis

Organism: Mus musculus
Source: Rat Genome Database disease ontology annotations
Evidence codes: IMP mutant phenotype; ISO sequence orthology

A kidney disease characterized by the formation of stoney concentrations in the kidneys.

Genes annotated directly (26):
- Abcc6 (ATP-binding cassette, sub-family C member 6): ISO from ClinVar PMID:10835642
- Agxt (alanine-glyoxylate aminotransferase): ISO from ClinVar PMID:10541294
- Ahsg (alpha-2-HS-glycoprotein): ISO from ClinVar PMID:24886237
- Atp8a2 (ATPase, aminophospholipid transporter-like, class I, type 8A, member 2): ISO from ClinVar PMID:25741868
- Casr (calcium-sensing receptor): ISO PMID:20067903
- Cd44 (CD44 antigen): ISO from ClinVar PMID:24886237
- Clcn5 (chloride channel, voltage-sensitive 5): ISO from ClinVar PMID:25741868
- Cntn1 (contactin 1): ISO from ClinVar PMID:28492532
- Cyfip2 (cytoplasmic FMR1 interacting protein 2): ISO from ClinVar PMID:21107423
- Cyp24a1 (cytochrome P450, family 24, subfamily a, polypeptide 1): ISO from CTD PMID:22337913
- Fa2h (fatty acid 2-hydroxylase): ISO from ClinVar PMID:25741868
- Glmn (glomulin, FKBP associated protein): ISO from ClinVar PMID:25741868
- Gsr (glutathione reductase): ISO PMID:16670437
- Hao1 (hydroxyacid oxidase 1, liver): ISO from ClinVar PMID:24886237
- Idua (iduronidase, alpha-L): ISO from ClinVar PMID:25741868
- Pkd1 (polycystin 1, transient receptor potential channel interacting): ISO from ClinVar PMID:11967008
- Ptch1 (patched 1): ISO from ClinVar PMID:25741868
- Rgs14 (regulator of G-protein signaling 14): ISO PMID:22396660
- Slc26a1 (solute carrier family 26 (sulfate transporter), member 1): ISO from ClinVar PMID:25741868
- Slc34a1 (solute carrier family 34 (sodium phosphate), member 1): ISO from ClinVar PMID:16199547; ISO PMID:22396660 | onset, IMP PMID:18337544
- Slc34a3 (solute carrier family 34 (sodium phosphate), member 3): ISO from ClinVar
- Slc3a1 (solute carrier family 3, member 1): ISO from ClinVar
- Tgfb1 (transforming growth factor, beta 1): treatment, ISO PMID:24712822
- Trpv5 (transient receptor potential cation channel, subfamily V, member 5): ISO from ClinVar
- Xdh (xanthine dehydrogenase): ISO from ClinVar PMID:25741868
- Zc4h2 (zinc finger, C4H2 domain containing): ISO from ClinVar PMID:25741868

Further genes annotated to more specific terms (34):
- Sod1 (superoxide dismutase 1, soluble)
- Ambp (alpha 1 microglobulin/bikunin precursor)
- Cldn14 (claudin 14)
- Trpm7 (transient receptor potential cation channel, subfamily M, member 7)
- Atrx (ATRX, chromatin remodeler)
- Tlr4 (toll-like receptor 4)
- Ca2 (carbonic anhydrase 2)
- Kcnj1 (potassium inwardly-rectifying channel, subfamily J, member 1)
- Tlr2 (toll-like receptor 2)
- Ifng (interferon gamma)
- Fn1 (fibronectin 1)
- Col2a1 (collagen, type II, alpha 1)
- Slc5a2 (solute carrier family 5 (sodium/glucose cotransporter), member 2)
- Ephb4 (Eph receptor B4)
- Oxgr1 (oxoglutarate (alpha-ketoglutarate) receptor 1)
- Ocrl (OCRL, inositol polyphosphate-5-phosphatase)
- Gstp1 (glutathione S-transferase, pi 1)
- Pth (parathyroid hormone)
- Mgp (matrix Gla protein)
- Bglap (bone gamma carboxyglutamate protein)
- F2 (coagulation factor II)
- Hoga1 (4-hydroxy-2-oxoglutarate aldolase 1)
- Col4a4 (collagen, type IV, alpha 4)
- Inpp5b (inositol polyphosphate-5-phosphatase B)
- Nherf1 (NHERF family PDZ scaffold protein 1)
- Mpo (myeloperoxidase)
- Spp1 (secreted phosphoprotein 1)
- Slc25a25 (solute carrier family 25 (mitochondrial carrier, phosphate carrier), member 25)
- Il1rn (interleukin 1 receptor antagonist)
- Adamts2 (ADAM metallopeptidase with thrombospondin type 1 motif 2)
- Cat (catalase)
- Cldn2 (claudin 2)
- Pomc (pro-opiomelanocortin-alpha)
- Aire (autoimmune regulator)

Identifier: DOID:585
Synonyms: calcium oxalate urolithiasis; calculus of kidney and ureter; stone - kidney/ureter; UAN
Parent terms: is a urolithiasis; is a kidney disease
Child terms with annotated genes: Dent disease (3); calcium oxalate nephrolithiasis (38); uric acid nephrolithiasis (2); AZOOSPERMIA, OBSTRUCTIVE, WITH NEPHROLITHIASIS (1)
